Organism: Homo sapiens
Source: Harmonizome dataset GeneRIF Biological Term Annotations
Set type: biological term
Association: gene-biological term associations from literature-supported statements describing functions of genes
Measurement: association by literature curation

Genes (447):
AATF, ABI1, ABL1, ACTN4, ACTR3, ADD1, AHCTF1, AKAP12, AKT1, ANAPC11, APC, APOE, AR, ARF6, ARHGAP35, ARPC2, ASPM, ATM, ATR, ATXN1, AURKA, AURKB, AURKC, BAG6, BANF1,
BARD1, BAX, BCL2, BCL2L1, BCL2L11, BCR, BECN1, BID, BIRC3, BIRC5, BLM, BMPR1B, BORA, BRCA2, BRD4, BTRC, BUB1, BUB1B, CAMK2A, CAPN2, CASP2, CASP3, CASP7, CAV2, CBX5,
CC2D1A, CCNA1, CCNA2, CCNB1, CCNB2, CCNE1, CCNF, CCNT1, CCP110, CCSER1, CDC14A, CDC14B, CDC20, CDC25A, CDC25B, CDC25C, CDC27, CDC6, CDC7, CDCA8, CDH1, CDK1, CDK11A, CDK16, CDK2,
CDK4, CDK5RAP2, CDK9, CDKN1A, CDKN1B, CDKN3, CELF2, CENPA, CENPB, CENPE, CENPF, CENPN, CENPT, CENPW, CEP192, CHEK1, CHEK2, CHFR, CKAP2, CKAP4, CKAP5, CKB, CLASP2, CLSPN, CLTA,
CLTC, CNTRL, CNTROB, COIL, COPS5, CREB1, CSDE1, CTBP1, CTBP2, CTCF, CTCFL, CTDP1, CTTN, CUEDC2, CUL3, CUL4A, CUL4B, CUX1, DAB2, DAXX, DDB1, DDX39A, DDX39B, DIAPH3, DLG1,
DNAJB6, DNM1L, DSN1, DTL, DYNC1H1, DYNLL1, E2F1, E2F4, ECT2, EIF2AK2, EIF3E, EIF4EBP1, EIF4G2, EMD, EPB41, ERCC3, ERCC4, ESPL1, EVI5, FADD, FAM110B, FANCD2, FANCI, FANCM, FBXL2,
FBXL7, FBXO5, FBXW5, FBXW7, FHOD1, FOS, FOXM1, FZR1, GADD45G, GAK, GAS2L3, GBF1, GJB1, GMNN, GPSM2, GSK3B, GTF2H1, H1-5, H2AX, H2AZ1, H3C14, H4C16, HASPIN, HCFC1, HDAC3,
HECW2, HIP1R, HNRNPC, HSF1, HSF2, HSP90AA1, HSPB1, ID1, IGFBP4, IKBKB, ILF3, ILK, INCENP, INO80, ITGB1, JUNB, KAT2B, KDM1A, KDM2A, KIF11, KIF2A, KIF2B, KIF2C, KIF3A, KIF3B,
KIF4A, KIFAP3, KIFC1, KLF4, KLF5, KLHL21, KMT5AP1, KNSTRN, KRAS, LATS1, LBR, LCMT1, LIMD1, LIMK1, LIN9, LMNA, LMNB1, LMNB2, LRRCC1, MACROH2A1, MAD1L1, MAD2L1, MAD2L1BP, MAD2L2, MAP2K1,
MAP9, MAPK1, MAPK14, MAPK3, MAPK7, MAPK8, MAPRE1, MAPRE3, MAPT, MCL1, MCTS1, MDC1, MECOM, MIS12, MKI67, MPLKIP, MTOR, MTUS2, MYB, MYBL2, MYC, NAA50, NACC1, NAT10, NCAPG,
NCOA3, NDC80, NDE1, NDRG1, NEDD1, NEK2, NEK3, NEK6, NEK7, NEK9, NET1, NEWENTRY, NFKB1, NIN, NONO, NOTCH1, NPLOC4, NPM1, NRAS, NSUN2, NUDC, NUF2, NUMA1, NUP107, NUP153,
NUP160, NUP62, ODF2, OGT, OIP5, PAK1, PAPPA, PARP1, PCM1, PCNT, PEG3, PGR, PGRMC1, PHB2, PHF13, PIK3CA, PIM1, PINX1, PKMYT1, PKN2, PLK1, PLK3, POGZ, POSTN, POU2F1,
PPM1D, PPP1CA, PPP1CB, PPP1CC, PPP1R10, PPP1R12A, PPP1R2, PPP1R7, PPP2R5D, PRKAA1, PRKAA2, PRKDC, PRKRA, PRPF19, PRPF4, PRR14, PSMA3, PTEN, PTP4A1, PTPA, PTPRA, PTTG1, PUM2, RACGAP1, RAD21,
RAE1, RAF1, RALA, RALBP1, RALGAPA1, RAN, RANBP1, RANBP2, RAP1A, RAPGEF3, RASSF1, RASSF7, RB1, RBM3, RCC2, REEP3, REEP4, RELA, RHOA, RHOD, RMRP, RNF168, RNF8, RPA1, RPA2,
RPS3, RPS6KB1, RPTOR, RUNX2, RUVBL2, S1PR5, SEC16A, SEC23A, SEC24C, SENP1, SENP2, SENP5, SEPTIN2, SGO1, SGTA, SIAH1, SIRT1, SIRT2, SIRT7, SKA3, SKI, SKP1, SLC20A1, SLPI, SMARCA4,
SMC5, SMN1, SNRPE, SNX18, SNX33, SNX9, SP1, SP3, SPAG5, SPP1, SPRR1B, SREBF1, SRI, SSH1, SSRP1, SSU72, STIL, STIM1, STMN1, SUMO1, SUV39H1, SYMPK, TACC2, TBCB, TBK1,
TERF1, TGFB1, TLK1, TNFRSF1A, TOP1, TOP2A, TOP3A, TOPBP1, TOX4, TP53, TP53BP1, TP73, TPP2, TPPP3, TPX2, TRIM33, TROAP, TTC28, TTK, TTLL12, TUBB, TUBB4A, TUBG1, UBE2C, UBE2K,
UBE3A, UBE4A, UBE4B, UBXN2B, UFD1, UIMC1, USO1, USP37, USP7, VCPIP1, VIM, WAPL, WAS, WDR82, WEE1, WWC1, XIAP, XPO1, XRCC4, ZBTB33, ZC3HC1, ZNF365

Set: mitosis
A cell cycle process comprising the steps by which the nucleus of a eukaryotic cell divides; the process involves condensation of chromosomal DNA into a highly compacted form. Canonically, mitosis produces two daughter nuclei whose chromosome complement is identical to that of the mother cell. (Gene Ontology, GO_0007067)
